Organism: Mus musculus
Source: TransmiR v3, literature

Repressed microRNAs (4):
- mmu-let-7i: PMID 25316190
- mmu-let-7e: PMID 25316190
- mmu-let-7g: PMID 25316190
- mmu-let-7a: PMID 25316190

Transcription factor: Snai1 (snail family zinc finger 1)
